Organism: Homo sapiens
Source: Harmonizome dataset DepMap CRISPR Gene Dependency
Set type: cell line
Association: gene-cell line associations by sensitivity of cell line to gene knockdown
Measurement: relative cell proliferation

Genes (741):
KLK11, GRPR, CALCR, GPR55, FZD1, CCR2, SIGLEC1, AKR1A1, MAP3K5, ZNF112, DLX6, HEPACAM2, PON1, SIGLEC12, ACTL6B, TEKT5, CTSD, DCLRE1A, OVOL1, DNMT3L, ENTPD4, CEBPE, OR2G6, SYT8, TRPM2,
MS4A14, LTBP2, USP53, MAGEB16, SEMA3E, TMEM164, MATK, SMIM5, FAM110B, CBY3, OLIG3, SOHLH1, STOML1, STX1A, FAM114A1, TRIM55, AQP3, SHOX2, EIF2AK2, SDCBP, DLX5, NTNG2, POGK, MAGI2, SEMA3C,
MPV17L, CYP1A2, SPI1, TSPAN7, TMEM198, NFATC3, HMGB2, JMJD1C, RSBN1L, LIPI, FGF17, HGF, NOMO2, IRAG2, KLHDC4, DCHS1, LRRC18, GALR1, GJB7, SLC6A14, CLIP2, USP22, AK7, ALOX15, ADAMTS14,
PLA2G5, FOXL2, MLXIPL, DXO, PROP1, NEU2, FOXI1, FYCO1, EXOC3L4, CLDN25, HCN3, PFKFB2, GRIN1, RPRD1A, CACNA1S, SH3PXD2A, OR51M1, NDRG2, SOCS2, NOXA1, SLC9A9, CLIC1, IFNLR1, CCDC182, TBL2,
UNC13B, CNTFR, TST, BICD1, ZNF701, GSAP, JMJD7, DIAPH2, PDE1C, NQO2, CDPF1, SCHIP1, SRRM5, PNMA8A, ROPN1L, KIAA1671, HOMER2, SLC6A9, MASP1, AGBL5, CA8, TPMT, MOK, LCN9, LRCH2,
XIRP1, CYGB, PREX1, WWC1, PYCR1, KIF26A, MAGEB10, PLIN3, SLC2A6, CA9, PCDHGA4, MELTF, IFRD2, CYP3A5, DNAI1, TMEM144, ITGA4, ZNF521, SRPX, CCN2, MMRN2, KIF3C, PVR, DMBT1, PCDHB4,
HSD17B11, BBS1, ZSCAN25, GPR18, SPAG8, AHR, TMEM184A, CLDN4, PIWIL3, KLHL30, OAS1, THOP1, STON2, SPMIP6, SEC14L3, KREMEN1, ZP3, FHL2, CISH, BDH1, ITM2C, BNIP3L, THBD, GRIN3B, GGCT,
ZG16, FOXN4, KCNQ4, PRLR, RBM3, CATSPERE, ST6GALNAC4, JAML, SGSM1, NAT14, GARIN6, BACE1, TMEM44, CRYGS, UBE3C, NUMBL, MYO3B, DPPA5, GIGYF1, C10orf88, RAP2B, IPO8, SFN, CA1, SLC11A2,
EDA2R, VAV2, PLCH1, GPR171, CLDN23, PTX4, DPPA2, LHX4, PRELP, GNRHR, NAT2, SH3BP1, GRM3, CALM1, PCDHB11, ABL1, CEBPA, YWHAH, LCN8, SGPP2, GPR32, FBXO47, KIF7, GJC3, RPS6KA1,
GSDMB, ZMYND10, GJD4, ATP13A4, TESK1, FUT1, SPANXN5, AKTIP, KLLN, KCNH6, XXYLT1, FSBP, BDH2, ADCY6, TM2D3, TM4SF4, SERPINE3, CTRB2, TMCC3, XPA, PRLH, FBXW5, DPP7, XTBD1, SLC24A1,
PTH2R, PEDS1, CRYGB, MOB3C, C11orf52, ARHGAP18, WDR53, HERC3, CDKN2AIP, ZNF736, LEO1, PLXNA1, ENTPD2, ATXN1L, MAFG, CBLN3, ANKRD54, TMEM54, ENDOV, HACL1, ADTRP, SMIM18, APBA2, APEH, MASP2,
HES7, ISLR, FLI1, SERP2, TNXB, EPM2AIP1, PSPC1, BEGAIN, HIC2, SERPINI2, CIBAR2, GABRG2, PILRA, KCNJ4, FLT3LG, HIPK4, IL17B, CA2, KLHL3, ICA1, NELL2, BMAL2, GNRH2, HLA-G, APPBP2,
SNED1, GHRL, IGF2BP2, SFMBT2, LRCH3, IKZF5, ZBTB3, PVRIG, TFPI2, FERD3L, AMFR, TNIP2, STMN3, RLBP1, ARHGAP8, FUT6, PCK1, CALCOCO1, LXN, BORCS8, IL4, TRIP6, AIP, SMAD6, OTOP2,
POU5F2, TERB2, VWA8, SOD3, APOOL, GDF3, TMEM130, TRAPPC9, CDNF, SFRP4, SRGN, SERPINB7, AP1M1, PLEKHM2, NICN1, OPN4, PSMB10, SIRPB1, LEMD1, MUC20, CCR5, TGM1, PRKACA, FGFBP2, GK5,
NPR3, MYO7A, IMPDH1, MYB, BRIP1, GLT6D1, STARD9, FCN3, LYL1, ST6GAL1, NCK2, PDILT, EDN2, BCL7C, PGAM2, GRB10, LRCH4, ZNF184, SLC8A2, ANKIB1, CDHR2, NFE2, ARFGAP2, SLC60A2, ZNF195,
HIP1, PTPRU, FILIP1L, TNFRSF10A, ZFP64, ARHGEF39, SLC52A1, CDC42SE1, GNG5, FLT3, HADH, MBNL1, ITIH4, P2RY14, SLC18A2, TMEM141, TBC1D21, SACK1C, LZTS2, FANCL, GUCY2D, SRPK3, APOA2, DVL3, NTAN1,
NPFFR1, OR9Q2, FAM185A, CST2, SCN3B, PRSS3, RNF214, GPR31, TMEM116, ZNF317, MAIP1, KCNK6, TMED4, OR2G2, SDK1, KAT6A, SYT17, OR51Q1, TANC1, PTK2B, ARPP19, RAF1, RHOBTB2, ABHD11, COPS9,
PRODH2, ABHD16A, ATP6V0E1, ZAP70, ZNF596, CYP2F1, RBM23, MAP2K6, OR52N4, GNGT1, AADACL3, PRSS50, KLF8, BRCC3, LZTS3, OR56A1, BORCS7, RNASE10, ACTRT2, PSG2, UBXN4, GP9, ATP1B4, CCDC8, SIGLEC9,
SLC35F6, TIMD4, CDH23, AURKC, PNPLA2, DENND4A, PITPNM1, GPR68, ANG, PLPP1, HLA-C, IL31, G6PC2, GSTO1, CRYGD, ITPR1, PCDHGA11, CREB3, SPTBN2, IL19, ACTN4, APBB2, DAZAP2, GNAT1, KMT2A,
AAK1, AXDND1, ZBTB39, ACTL8, PLB1, PHPT1, TTBK1, ENO3, BMF, DYNLT1, OSBPL3, BRI3, CLUL1, ELOVL1, UBE2O, HOXD13, PSKH2, ACTA1, DQX1, PLPP2, AKAP7, DUSP23, KCNQ2, LRP8, FAH,
ITGA11, GORASP1, CBFB, TMEM210, GPC3, MORN4, CCL26, TMEFF2, CFAP107, TLE3, CASP7, ADGRF3, MAP1LC3B, SPIRE2, SLIT1, PCLO, ULBP1, ENAM, ENOSF1, FABP7, PBRM1, LRRC30, ATG4B, PDE4A, KLKB1,
SGPP1, EEF1AKMT2, ABHD12, NTF4, CSNK1G1, ZNF23, RBM34, CLDN1, STPG3, KRT4, GNG10, GRTP1, SFI1, TMEM250, SLIT2, DEFB135, FANCG, CADM1, CYP11B2, SST, MCHR1, RBM47, HNRNPR, TUBB1, ADAM33,
ANKRD29, GLIS2, CACNG4, PPHLN1, SASH1, PLA2G15, PTPN7, SYT13, GRIK5, PPP1R21, AP1B1, LRRIQ4, THAP6, NXPH1, PBX3, FRS3, TM7SF3, RFPL1, KLHL38, PID1, OR10G2, TTLL11, DOK2, C14orf119, FAR2,
ZNF256, TGM3, FANCI, ZKSCAN7, DYNLT2B, NDN, DNAJC30, ATP9A, SERINC4, HBZ, ARL3, MGAT2, ITGB7, TM7SF2, ZDHHC11, CAMTA2, SLC5A1, RPH3AL, RARRES1, CYP3A43, PDS5A, IFITM1, CYP2U1, PRDM15, SAMD9,
DEPDC1, ATMIN, CNPY4, B3GNT3, TRH, RALYL, FBXO3, TMEM35B, CHKA, MED13L, AGAP1, SPEM2, WDFY3, WFDC3, FRYL, ELOVL6, ZNF438, PDHA1, PSG9, LCN10, FIGLA, BSCL2, FGL2, MYBPHL, TMEM87A,
KIF1A, AQP12B, GFPT2, TRAF7, CD3D, MAGEA12, DYM, TRPM4, CFC1, MISP, ZNF394, TWF2, LIM2, PHYH, ATP5MC2, P4HA3, STC2, ANKRD61, SECTM1, IRF2BP2, TOPORS, ANKS1B, EIF4EBP1, CRNN, SELENBP1,
NFKBIB, IL24, MAGEH1, FIS1, MICU1, RMDN3, CCDC116, TPGS2, LMAN2, SRPK1, ZNF563, PDZK1IP1, RABEPK, ATP1B3, SPATC1L, BSN, PDZD7, FXYD3, MUC4, TLL2, IFT172, TNNT2, AKAP9, RBM5, NXPE2,
UNC79, ADCY3, THSD1, LHX3, USP32, ZNF689, HOMER3, MON1B, CRBN, ZCCHC2, RXFP2, TMSB10, CCND3, HYAL1, YAF2, LCA5L, GSDMA, AKR7A3, SLC9B2, ATXN3, PARD6G, RAP2A, PRDM11, CCNJ, RELL1,
SLC45A1, APOF, MIGA2, MARCHF6, EPHB3, WBP2NL, KRT7, HTR3E, CYLD, CAPRIN2, JHY, PXYLP1, DDB2, STAB1, TUBB2B, FOXJ2, LTB4R, WFDC1, KDR, TOR4A, CLDN7, ZNF649, MOV10L1, KDM3B, AJAP1,
ZFP42, CDH24, CTSA, ZNF318, H2BW1, MTURN, TK2, CHIT1, SIMC1, ADCY2, RBM12, SH3RF2, IDH2, C14orf93, OR4S1, ACAD11

Set: NOMO1
NODAL modulator 1. This gene encodes a protein originally thought to be related to the collagenase gene family. This gene is one of three highly similar genes in a region of duplication located on the p arm of chromosome 16. These three genes encode closely related proteins that may have the same function. The protein encoded by one of these genes has been identified as part of a protein complex that participates in the Nodal signaling pathway during vertebrate development. Mutations in ABCC6, which is located nearby, rather than mutations in this gene are associated with pseudoxanthoma elasticum (PXE). [provided by RefSeq, Jul 2008] (NCBI Entrez Gene Database, 23420)
Link: https://depmap.org/portal/cell_line/ACH-000168
